Disease: extrahepatic cholestasis
Species: Mus musculus
Database: Alliance of Genome Resources disease annotations
Description: A cholestasis resulting from causes located in bile ducts outside the liver.
Identifier: DOID:13619
Synonyms: extrahepatic bile duct obstruction; extrahepatic biliary stasis; extrahepatic obstructive biliary disease
Parent terms: is a cholestasis
Evidence codes: IEA electronic annotation

Associated genes (21):
- Hnf1a (HNF1 homeobox A): marker via orthology, IEA based on Hnf1a (Rno)
- Gjb1 (gap junction protein, beta 1): marker via orthology, IEA based on Gjb1 (Rno)
- Slc22a2 (solute carrier family 22 (organic cation transporter), member 2): marker via orthology, IEA based on Slc22a2 (Rno)
- Oprm1 (opioid receptor, mu 1): marker via orthology, IEA based on Oprm1 (Rno)
- Nr1h4 (nuclear receptor subfamily 1, group H, member 4): implicated via orthology, IEA based on NR1H4 (Hsa), Nr1h4 (Rno) | marker via orthology, IEA based on Nr1h4 (Rno)
- Crh (corticotropin releasing hormone): marker via orthology, IEA based on Crh (Rno)
- Slc22a1 (solute carrier family 22 (organic cation transporter), member 1): marker via orthology, IEA based on Slc22a1 (Rno)
- Hmgcs2 (3-hydroxy-3-methylglutaryl-Coenzyme A synthase 2): marker via orthology, IEA based on Hmgcs2 (Rno)
- Cyp8b1 (cytochrome P450, family 8, subfamily b, polypeptide 1): marker via orthology, IEA based on Cyp8b1 (Rno)
- Cyp27a1 (cytochrome P450, family 27, subfamily a, polypeptide 1): marker via orthology, IEA based on Cyp27a1 (Rno)
- Cyp7a1 (cytochrome P450, family 7, subfamily a, polypeptide 1): marker via orthology, IEA based on Cyp7a1 (Rno)
- Abcc4 (ATP-binding cassette, sub-family C member 4): marker via orthology, IEA based on Abcc4 (Rno)
- Abca1 (ATP-binding cassette, sub-family A member 1): marker via orthology, IEA based on Abca1 (Rno)
- Hamp2 (hepcidin antimicrobial peptide 2): marker via orthology, IEA based on Hamp (Rno)
- Pdgfrb (platelet derived growth factor receptor, beta polypeptide): implicated via orthology, IEA based on Pdgfrb (Rno)
- Hamp (hepcidin antimicrobial peptide): marker via orthology, IEA based on Hamp (Rno)
- Nfe2l2 (nuclear factor, erythroid derived 2, like 2): marker via orthology, IEA based on Nfe2l2 (Rno)
- Setd7 (SET domain containing (lysine methyltransferase) 7): implicated via orthology, IEA based on Setd7 (Rno)
- Lgals1 (lectin, galactose binding, soluble 1): marker via orthology, IEA based on Lgals1 (Rno)
- Ptn (pleiotrophin): marker via orthology, IEA based on Ptn (Rno)
- Gjb2 (gap junction protein, beta 2): marker via orthology, IEA based on Gjb2 (Rno)
